pole plasm
Homo sapiens, Harmonizome dataset COMPARTMENTS Curated Protein Localization Evidence Scores

Differentiated cytoplasm associated with a pole (animal, vegetal, anterior, or posterior) of an oocyte, egg or early embryo. (Gene Ontology, GO_0045495)

Set type: cellular component
Association: protein-cellular component associations by integrating evidence from manual literature curation
Measurement: association by literature curation

Genes (14):
CARHSP1, PIWIL1, PIWIL2, PIWIL4, HENMT1, TDRD5, ASZ1, TDRD1, TDRD9, TDRKH, DDX4, MAEL, TDRD7, TDRD6
